# P00001 Adrenaline and noradrenaline biosynthesis

Organism: Homo sapiens
Source: miEAA, miRWalk Pathways mature

microRNAs (24):
hsa-miR-196b-5p, hsa-miR-215-5p, hsa-miR-23a-3p, hsa-miR-18a-5p, hsa-miR-23b-3p, hsa-miR-30a-5p, hsa-miR-33a-5p, hsa-miR-155-5p, hsa-miR-26b-5p, hsa-miR-335-5p, hsa-miR-192-5p, hsa-miR-124-3p, hsa-miR-505-3p, hsa-miR-16-5p, hsa-let-7b-5p, hsa-miR-22-3p, hsa-mir-31, hsa-miR-19b-3p, hsa-miR-98-5p, hsa-miR-106b-5p, hsa-miR-7-5p, hsa-miR-34a-5p, hsa-miR-193b-3p, hsa-miR-148b-3p
